Organism: Homo sapiens
Source: miEAA, miRPathDB Reactome mature

microRNAs (2):
- hsa-miR-4649-3p
- hsa-miR-4722-5p

microRNA set: Pyrimidine biosynthesis
